GO term: regulation of cytoplasmic translational initiation in response to stress
Species: Schizosaccharomyces pombe
Database: Gene Ontology annotations
Description: Modulation of the frequency, rate or extent of cytoplasmic translational initiation as a result of a stimulus indicating the organism is under stress. The stress is usually, but not necessarily, exogenous (e.g. temperature, humidity, ionizing radiation).
Identifier: GO:1990611
Parent terms: is a regulation of translational initiation in response to stress; is a regulation of cytoplasmic translational initiation; is a regulation of cytoplasmic translation in response to stress
Child terms with annotated genes: negative regulation of cytoplasmic translational initiation in response to stress (6)
Aspect: biological process
Evidence codes: IEA electronic annotation; ISO sequence orthology; ISS sequence or structural similarity

Genes annotated directly (4):
- oga1 (protein stm1): involved in, ISO
- gcn2 (eIF2 alpha kinase Gcn2): involved in, ISS; IEA
- yih1 (protein Yih1): involved in, ISS
- dbl3 (uncharacterized protein): involved in, ISS

Further genes annotated to more specific terms (5):
- hri1 (eIF2 alpha kinase Hri1)
- hri2 (eIF2 alpha kinase Hri2)
- set13 (ribosome L32 lysine methyltransferase Set13)
- sty1 (mitogen-activated protein kinase Sty1)
- sum3 (translation initiation RNA helicase Sum3)
